Gene list: hair shaft
Species: Homo sapiens
Database: Harmonizome dataset TISSUES Text-mining Tissue Protein Expression Evidence Scores
Description: The non-growing portion of a hair which protrudes from the skin, i.e., from the follicle. (BRENDA Tissue and Enzyme Source Ontology, BTO_0004672)
Set type: tissue
Association: protein-tissue associations from automated text-mining of biomedical literature
Measurement: association by text-mining

Genes (208):
DSG4, SPINK5, HOXC13, KRT71, KRT86, LIPH, KRTAP11-1, FOXN1, TCHH, KRT81, VSIG8, SNHG28, CLEC2A, SLC22A14, KRTAP5-5, WNT10B, S100A3, KRT83, RAB27A, KRT25, MPLKIP, KRT17, LPAR6, KRT28, HVCN1,
FOXQ1, GPRC5D, KRT26, SH3YL1, KRT85, MYO5A, KRT74, ZDHHC21, KRT31, KRT6B, PLCD3, IVL, MSX2, DSG1, LEF1, SOSTDC1, GPRC5C, TGM3, SNRPE, KRT2, KRT15, KRT72, KRT6A, CDSN, GTF2H5,
APCDD1, MLPH, KRT34, DSG3, PLCD1, RPL21, CRISP1, TYR, EDA2R, NOG, KRT16, FLG, HLA-DQA1, KRT33A, TGFB2, PADI3, KRT37, GPRC5B, GSDMA, DLX3, BARX2, KRT1, ERCC2, BMPR1A, ADAMTS20,
UNC119, KRT38, LORICRIN, CTDSPL, SOX21, SEMA4C, CNGA1, SENP6, DLEC1, HMGN1, BAG4, FGF5, FGF7, PKP3, TGM1, BMP4, ITSN1, GPRC5A, KLK7, CPA2, CDKN3, VILL, BNC1, LYST, SHH,
GATA3, ZFP42, HMGN2, BLOC1S4, PDSS1, MSH4, BAMBI, NOTCH1, SYVN1, HNF4A, CHRM4, TYRP1, CD200, HADH, IGF1, HOXB6, CD109, UTF1, DEFB103A, DEFB4A, SGK3, ALDH1A3, TGFB1, FZD10, UNC5C,
PHLDA1, PADI2, LRIG1, PKP1, GNB3, SOX18, TBX18, DEFB103B, RPGR, LDB1, SEMA3C, JUP, GALR3, JPT1, HOXB13, DVL2, KRT75, HLA-DQA2, UNC5B, HAND1, TRPV3, KLK5, MSRA, CHD4, PTCH1,
PCNA, SLC25A3, TRIM25, CSTA, SLC26A2, ALDH3A2, DSC2, KRT9, PINX1, YAP1, HPSE, SPINT1, GRHL1, PRSS8, FGF10, NES, ALDH1A2, AMELY, BAX, CASP4, MAFB, RUNX1, DCT, AMELX, DSG2,
FOXP2, TRHR, PTHLH, OR10A4, LHX2, FGA, SDF4, VDR, HOXB7, GALR2, DSC3, MS4A2, TRADD, CTSL, DES, PDGFRA, ACVR2A, KLK6, WNT7A, DNTT, ACVR1B, DEFB1, AKAP13, ST14, HLA-DRB4,
HGFAC, HLA-DRB5, HGS, MC2R, B4GALNT2, DVL1, GAN, FGFR2
